Organism: Homo sapiens
Source: Enrichr library HumanCyc 2016
Set type: genes taking part in a curated pathway
Resource: http://humancyc.org/

Genes (13):
B3GNT1, B4GALT1, B4GALT2, B4GALT3, CDK11A, FUT9, GCNT2, GCNT3, ITGA2B, ST3GAL3, ST6GAL1, ST6GAL2, ST8SIA2

Set: terminal O-glycans residues modification Homo sapiens PWY-7434
